Organism: Mus musculus
Source: Gene Ontology annotations
Aspect: molecular function
Evidence codes: IBA biological aspect of ancestor; IDA direct assay; IEA electronic annotation; ISO sequence orthology; ISS sequence or structural similarity

Genes annotated directly (2):
- Chst15 (carbohydrate sulfotransferase 15): enables, IEA; ISS; IBA; ISO
- Chst11 (carbohydrate sulfotransferase 11): enables, IDA PMID:21138417

GO term: N-acetylgalactosamine 4-sulfate 6-O-sulfotransferase activity
Catalysis of the reactions: n 3'-phosphoadenylyl sulfate + chondroitin 4'-sulfate = n adenosine 3',5'-bisphosphate + chondroitin 4',6'-bissulfate + n H+, and n 3'-phosphoadenylyl sulfate + dermatan 4'-sulfate = n adenosine 3',5'-bisphosphate + dermatan 4',6'-bissulfate + n H+.
Identifier: GO:0050659
Parent terms: is a sulfotransferase activity
